# TCMDC-124336

Organism: Homo sapiens
Source: DGIdb

Targets (6):
- CYP2D6 (cytochrome P450 family 2 subfamily D member 6 (gene/pseudogene)): DTC
- CYP1A2 (cytochrome P450 family 1 subfamily A member 2): DTC
- TARDBP (TAR DNA binding protein): DTC
- CYP2C9 (cytochrome P450 family 2 subfamily C member 9): DTC
- CYP3A4 (cytochrome P450 family 3 subfamily A member 4): DTC
- NPSR1 (neuropeptide S receptor 1): DTC
